Organism: Mus musculus
Source: Enrichr library MGI Mammalian Phenotype 2017
Set type: genes associated with a phenotype

Genes (23):
Ar, Bcl2, Dlk1, Nfkbia, Cd72, Def6, Bach2, Gnrh1, Rag2, Tnfrsf11b, Hsd17b11, Fas, Cd74, Tnfsf13b, Rag1, Cd79a, Btk, Bmf, Klhl6, Vamp3, Igh-J, Lyn, Igkc

Gene list: MP:0008214 increased immature B cell number
